granulocyte macrophage colony-stimulating factor receptor binding
Macaca mulatta, Gene Ontology annotations

Binding to a granulocyte macrophage colony-stimulating factor receptor.

Identifier: GO:0005129
Synonyms: GM-CSF receptor binding; granulocyte macrophage colony stimulating factor receptor binding
Parent terms: is a cytokine receptor binding; is a growth factor receptor binding
Aspect: molecular function
Evidence codes: IEA electronic annotation

Genes annotated directly (1):
- CSF2 (colony stimulating factor 2): enables, IEA
